Organism: Homo sapiens
Source: ChEA3 tissue library, skin
Content: genes co-expressed with the factor in samples of this tissue

Co-expressed genes (300):
MAP3K1 TANC1 TMEM106B HOOK3 EPS15 ATAD2B ZC3H6 KMT2E TAF1 CPEB2 TMEM168 UBN2 ARID1B AFF1 PLEKHA1 ZC3H11A ATP7A FBXW7 L3MBTL4 MARCHF1 LRIG2 FEM1B CLCN3 NAB1 TRPM7
PCF11 PCMTD1 GAN VPS36 PGAP1 FAM135A ATF7IP SH3BP2 SMARCA2 HIPK1 NEBL ZNF431 YPEL2 BCL11B CELF2 HYCC2 AFTPH SHTN1 MREG RABGAP1L ARAP2 STX7 BRWD3 TNFRSF19 TULP4
KLF8 SOX6 NFIB ZFP14 NHLRC2 RCOR3 TPRG1 CNTNAP3B GPR155 N4BP2L1 HIPK3 KIF13A NCOA2 TMEM65 KIF21A ITPRID2 HEATR5B CD1A YTHDC2 CD1E MAF TET3 BAZ2B RPS6KA5 PDCD4
RORA RMND5A ETV3 TIAM1 ZNF736 PPM1L SLC44A1 SIAH1 CNOT6L LY75 SLC16A10 PPP1R2 RCAN3 CDK13 ZNF273 MAP3K2 OSBPL8 ITGA9 BCL2 P2RY14 IL33 REST EGLN1 SLC35A3 CLEC2A
PCMTD2 ARHGAP12 MBNL2 HP1BP3 DLG2 RETREG1 KANSL1L NFIA N4BP2L2 HOMER2 XRN1 CLPX RNPC3 MKRN1 SFT2D2 ARL5A BCL11A PIK3C2B RAB14 ZDHHC21 SPTBN1 MBTD1 ZDHHC17 ZNRF2 UVSSA
ZC2HC1A PRKAR1A CLASP2 LRRC1 SLC15A1 ID4 MXI1 SLC19A2 AADACL2 HACE1 AXIN2 SPRY1 LONRF1 CLIP4 NHLRC3 ALPK1 MRTFB SHPRH ASPA TET2 BRWD1 ZBTB43 SPOPL SELENOP BTC
CA13 SASH1 PUM2 LRRC8B NUDT4 YTHDC1 RP11-504P24.3 CDC42SE2 NAPEPLD GRIP1 ATG2B MAP4K5 DYNC1LI2 DNAJB14 HAL MYB PROS1 CARD8 PLEKHF2 PREPL GLCCI1 KLHL24 SMIM14 ABCA5 RAB3D
GABPB2 DOCK9 CHPT1 RNF149 OTUD7A MCM9 CLDN8 ZMAT1 ANGEL2 SLC22A3 RAB6A GATM POLR2M KRT77 SPTLC3 ZNF224 EPPK1 VPS13C MYLIP CPEB3 GALC PIK3CB PPP4R3A SLC9C1 SRD5A1
CLINT1 TFDP2 CSF2RB GSTA4 NIPAL1 FAM13C MPP7 SLC2A13 ZBTB33 FAM153B NPY1R BRAF ARGLU1 KCTD18 MTURN RELCH SESN3 UBE4B RALGAPA1 TFAP2C CLK4 TAPT1 JMY PIAS2 P2RY1
CH507-9B2.9 ANKRD46 MTHFD2L HECA LDLRAD3 FAM76B PLD1 SLC22A5 SLMAP CTDSPL2 ZNF236 ARPIN LRATD1 ITM2B DDI2 ENDOU GRHL2 ZBTB18 ARFGEF1 CENPC QKI PLEKHG1 ZRANB2 TMEM64 FBXO3
EIF4E3 AC025335.1 MGAT4A ARID4B GPR137B UBE3A ATP10B CILK1 MON2 ADAM32 AMY2B OXR1 CD9 DDHD2 GLB1L3 USP6NL LPP SLITRK2 DPP8 GIPC2 ZNF548 ALG13 RNF125 RC3H1 HLA-DQA1
RAPGEF4 PNRC1 RAP2A ATF7IP2 SLC25A30 FAM153A ZNF677 CLIP1 MTND5P26 MED13 IQANK1 ANKRD12 PLEKHA5 OTUD1 C11orf71 PJA2 FRYL ABLIM1 AGO3 LMBRD2 USP32P1 TFAP2A SRGAP2C CLK1 LIFR

Transcription factor: ZKSCAN1 (zinc finger with KRAB and SCAN domains 1)
